retinal telangiectasia
Homo sapiens, Alliance of Genome Resources disease annotations

A group of rare, idiopathic, congenital retinal vascular anomalies affecting the retinal capillaries. It is characterized by dilation and tortuosity of retinal vessels and formation of multiple aneurysms, with different degrees of leakage and exudates emanating from the blood vessels.

Identifier: DOID:7736
Synonyms: retinal telangiectases; retinal telangiectasis
Parent terms: is a telangiectasis; is a retinal vascular disease
Evidence codes: IEA electronic annotation; IEP expression pattern

Associated genes (3):
- VEGFA (vascular endothelial growth factor A): marker, IEP PMID:23221067
- CRB1 (crumbs cell polarity complex component 1): implicated via orthology, IEA based on Crb1 (Rno)
- KDR (kinase insert domain receptor): marker, IEP PMID:23221067
